# myeloproliferative

Organism: Homo sapiens
Source: Harmonizome dataset GeneRIF Biological Term Annotations
Set type: biological term
Association: gene-biological term associations from literature-supported statements describing functions of genes
Measurement: association by literature curation

Genes (105):
- ABL1 (ABL proto-oncogene 1, non-receptor tyrosine kinase)
- ADGRG7 (adhesion G protein-coupled receptor G7)
- ALK (ALK receptor tyrosine kinase)
- ASXL1 (ASXL transcriptional regulator 1)
- BCORL1 (BCL6 corepressor like 1)
- BCR (BCR activator of RhoGEF and GTPase)
- BMI1 (BMI1 proto-oncogene, polycomb ring finger)
- CALR (calreticulin)
- CASP3 (caspase 3)
- CBL (Cbl proto-oncogene)
- CD177 (CD177 molecule)
- CD36 (CD36 molecule (CD36 blood group))
- CEBPA (CCAAT enhancer binding protein alpha)
- CEP85L (centrosomal protein 85L)
- CREBBP (CREB binding lysine acetyltransferase)
- CSF1R (colony stimulating factor 1 receptor)
- CSF3R (colony stimulating factor 3 receptor)
- CUX1 (cut like homeobox 1)
- CXCL12 (C-X-C motif chemokine ligand 12)
- CXCL8 (C-X-C motif chemokine ligand 8)
- DIDO1 (death inducer-obliterator 1)
- DKK3 (dickkopf Wnt signaling pathway inhibitor 3)
- DNMT3A (DNA methyltransferase 3 alpha)
- EP300 (EP300 lysine acetyltransferase)
- EPOR (erythropoietin receptor)
- ETV6 (ETS variant transcription factor 6)
- F2 (coagulation factor II, thrombin)
- FGF2 (fibroblast growth factor 2)
- FGFR1 (fibroblast growth factor receptor 1)
- FGFR1OP2 (FGFR1 oncogene partner 2)
- FH (fumarate hydratase)
- FIP1L1 (factor interacting with PAPOLA and CPSF1)
- FLT3 (fms related receptor tyrosine kinase 3)
- FN1 (fibronectin 1)
- GATA1 (GATA binding protein 1)
- GBP2 (guanylate binding protein 2)
- GFI1B (growth factor independent 1B transcriptional repressor)
- H19 (H19 imprinted maternally expressed transcript)
- HDAC11 (histone deacetylase 11)
- HDAC9 (histone deacetylase 9)
- HMGA2 (high mobility group AT-hook 2)
- HSPA4 (heat shock protein family A (Hsp70) member 4)
- ID1 (inhibitor of DNA binding 1)
- IDH1 (isocitrate dehydrogenase (NADP(+)) 1)
- IDH2 (isocitrate dehydrogenase (NADP(+)) 2)
- IFI27 (interferon alpha inducible protein 27)
- IFNA1 (interferon alpha 1)
- IFNB1 (interferon beta 1)
- IKZF1 (IKAROS family zinc finger 1)
- IL3RA (interleukin 3 receptor subunit alpha)
- JAK1 (Janus kinase 1)
- JAK2 (Janus kinase 2)
- JAK3 (Janus kinase 3)
- JAKMIP2 (janus kinase and microtubule interacting protein 2)
- JARID2 (jumonji and AT-rich interaction domain containing 2)
- JUNB (JunB proto-oncogene, AP-1 transcription factor subunit)
- KDM1A (lysine demethylase 1A)
- KIF5B (kinesin family member 5B)
- L3MBTL1 (L3MBTL histone methyl-lysine binding protein 1)
- LYN (LYN proto-oncogene, Src family tyrosine kinase)
- MCL1 (MCL1 apoptosis regulator, BCL2 family member)
- MDM2 (MDM2 proto-oncogene)
- MIR124-1 (microRNA 124-1)
- MIR203A (microRNA 203a)
- MIR34A (microRNA 34a)
- MIR34B (microRNA 34b)
- MIR34C (microRNA 34c)
- MIR433 (microRNA 433)
- MKNK1 (MAPK interacting serine/threonine kinase 1)
- MKNK2 (MAPK interacting serine/threonine kinase 2)
- MPL (MPL proto-oncogene, thrombopoietin receptor)
- MTHFR (methylenetetrahydrofolate reductase)
- MYB (MYB proto-oncogene, transcription factor)
- MYO18A (myosin XVIIIA)
- NCF1 (neutrophil cytosolic factor 1)
- NFE2 (nuclear factor, erythroid 2)
- NOG (noggin)
- NPM1 (nucleophosmin 1)
- OSM (oncostatin M)
- PDGFRA (platelet derived growth factor receptor alpha)
- PDGFRB (platelet derived growth factor receptor beta)
- PEPD (peptidase D)
- PRKG2 (protein kinase cGMP-dependent 2)
- PRMT5 (protein arginine methyltransferase 5)
- PTPN11 (protein tyrosine phosphatase non-receptor type 11)
- RUNX1 (RUNX family transcription factor 1)
- RUNX1T1 (RUNX1 partner transcriptional co-repressor 1)
- SH2B3 (SH2B adaptor protein 3)
- SOCS1 (suppressor of cytokine signaling 1)
- SOCS2 (suppressor of cytokine signaling 2)
- SOCS3 (suppressor of cytokine signaling 3)
- SPI1 (Spi-1 proto-oncogene)
- SPTBN1 (spectrin beta, non-erythrocytic 1)
- SRSF2 (serine and arginine rich splicing factor 2)
- STAT5A (signal transducer and activator of transcription 5A)
- STAT5B (signal transducer and activator of transcription 5B)
- TAC1 (tachykinin precursor 1)
- TERT (telomerase reverse transcriptase)
- TET1 (tet methylcytosine dioxygenase 1)
- TET2 (tet methylcytosine dioxygenase 2)
- TET3 (tet methylcytosine dioxygenase 3)
- TNF (tumor necrosis factor)
- TP53 (tumor protein p53)
- TPR (translocated promoter region, nuclear basket protein)
- VEGFA (vascular endothelial growth factor A)
